Gene set: transcriptional repressor activity, RNA polymerase II transcription regulatory region sequence-specific binding (GO:0001227)
Species: Saccharomyces cerevisiae
Database: YeastEnrichr library GO Molecular Function 2018
Set type: genes annotated to a Gene Ontology molecular function

Genes (26):
- ASH1 (DNA-binding transcription repressor ASH1)
- CBF1 (Cbf1p)
- ECM5 (Ecm5p)
- ERT1 (Ert1p)
- FAP1 (Fap1p)
- FKH1 (forkhead family transcription factor FKH1)
- FKH2 (forkhead family transcription factor FKH2)
- GIS1 (histone demethylase GIS1)
- GSM1 (Zn(II)2Cys6 transcription factor GSM1)
- HMLALPHA2 (homeodomain mating type protein alpha2)
- JHD2 (histone demethylase)
- LEU3 (leucine-responsive transcriptional regulator LEU3)
- MATALPHA2 (homeodomain mating type protein alpha2)
- MCM1 (transcription factor MCM1)
- MIG1 (transcription factor MIG1)
- MIG2 (Mig2p)
- MIG3 (Mig3p)
- NRG1 (transcriptional regulator NRG1)
- NRG2 (Nrg2p)
- PHO4 (phosphate-sensing transcription factor PHO4)
- RIM101 (alkaline-responsive transcriptional regulator RIM101)
- ROX1 (Rox1p)
- RPH1 (Rph1p)
- SKO1 (Sko1p)
- SUM1 (Sum1p)
- UME6 (DNA-binding transcriptional regulator UME6)
